Organism: Saccharomyces cerevisiae S288C
Source: Gene Ontology annotations
Aspect: biological process
Evidence codes: IBA biological aspect of ancestor; IDA direct assay; IGI genetic interaction; IMP mutant phenotype

Genes annotated directly (6):
- ANT1 (Ant1p): involved in, IDA PMID:11566870; IBA
- MCD4 (mannose-ethanolamine phosphotransferase MCD4): involved in, IDA PMID:12807869
- PET9 (ADP/ATP carrier protein PET9): acts upstream of or within, IGI with ANT1 (occurs in peroxisomal membrane) PMID:35127709 | involved in, IDA PMID:8476415
- PXA1 (ATP-binding cassette long-chain fatty acid transporter PXA1): involved in, IDA PMID:35127709
- PXA2 (ATP-binding cassette long-chain fatty acid transporter PXA2): involved in, IDA PMID:35127709
- SAL1 (Ca(2+)-binding ATP:ADP antiporter SAL1): involved in, IMP PMID:18485069

Further genes annotated to more specific terms (21):
AAC1, AAC3, BRO1, BUL1, DID4, DOA4, HSE1, LTV1, MVB12, ODC1, ODC2, SNF7, SNF8, SRN2, STP22, VPS20, VPS24, VPS25, VPS27, VPS28, VPS36

GO term: ATP transport
The directed movement of ATP, adenosine triphosphate, into, out of or within a cell, or between cells, by means of some agent such as a transporter or pore.
Identifier: GO:0015867
Parent terms: is a purine ribonucleotide transport; is a adenine nucleotide transport
Child terms with annotated genes: ATP export (17); mitochondrial ATP transmembrane transport (5)
